# FBLN2

Organism: Homo sapiens
Source: miEAA, miRTarBase mature

microRNAs (23):
- hsa-miR-548am-3p
- hsa-miR-524-5p
- hsa-miR-32-3p
- hsa-miR-548at-5p
- hsa-miR-548aj-3p
- hsa-miR-548bb-3p
- hsa-miR-335-5p
- hsa-miR-548x-3p
- hsa-miR-548aq-3p
- hsa-miR-548ah-3p
- hsa-miR-548ae-3p
- hsa-miR-548h-3p
- hsa-miR-520d-5p
- hsa-miR-4775
- hsa-miR-548aa
- hsa-miR-548j-3p
- hsa-miR-548t-3p
- hsa-miR-497-3p
- hsa-miR-1-3p
- hsa-miR-548ac
- hsa-miR-548ap-3p
- hsa-miR-548d-3p
- hsa-miR-548z
